GO0045056 transcytosis
Mus musculus, miEAA, miRWalk GO mature

microRNAs (4):
- mmu-miR-26a-5p
- mmu-miR-297a-5p
- mmu-miR-503-5p
- mmu-miR-541-5p
